Organism: Homo sapiens
Source: Enrichr library GWAS Catalog 2025
Set type: genes mapped to variants associated with a trait
Resource: https://www.ebi.ac.uk/gwas

Genes (9):
HLA-B, HLA-DQB1, PSORS1C1, PRRT1, NOTCH4, EHMT2, GPANK1, HLA-DRB1, PRRC2A

Gene list: EPSTEIN-BARR VIRUS IMMUNE RESPONSE (EBNA-1)
